sodium-dependent multivitamin transmembrane transporter activity
Homo sapiens, Gene Ontology annotations

Enables the transfer of a solute or solutes from one side of a membrane to the other according to the reaction: multivitamin(out) + Na+(out) = multivitamin(in) + Na+(in). Multivitamins include pantothenate, biotin and lipoate.

Identifier: GO:0008523
Parent terms: is a solute:sodium symporter activity; is a vitamin transmembrane transporter activity
Aspect: molecular function
Evidence codes: IBA biological aspect of ancestor; IEA electronic annotation; TAS traceable author statement

Genes annotated directly (1):
- SLC5A6 (solute carrier family 5 member 6): enables, TAS PMID:9516450; IBA; IEA
